Organism: Homo sapiens
Source: Enrichr library DisGeNET
Set type: genes associated with a disease
Resource: https://www.disgenet.org

Genes (27):
- GABRA4 (gamma-aminobutyric acid type A receptor subunit alpha4)
- SLC2A1 (solute carrier family 2 member 1)
- ABCB7 (ATP binding cassette subfamily B member 7)
- GPI (glucose-6-phosphate isomerase)
- RARS2 (arginyl-tRNA synthetase 2, mitochondrial)
- NPC1 (NPC intracellular cholesterol transporter 1)
- PRX (periaxin)
- CACNA1A (calcium voltage-gated channel subunit alpha1 A)
- GABRA1 (gamma-aminobutyric acid type A receptor subunit alpha1)
- CP (ceruloplasmin)
- CYP7B1 (cytochrome P450 family 7 subfamily B member 1)
- EGR3 (early growth response 3)
- TWNK (twinkle mtDNA helicase)
- EGR2 (early growth response 2)
- UROC1 (urocanate hydratase 1)
- CACNA2D2 (calcium voltage-gated channel auxiliary subunit alpha2delta 2)
- CACNB4 (calcium voltage-gated channel auxiliary subunit beta 4)
- PIEZO2 (piezo type mechanosensitive ion channel component 2)
- PMP22 (peripheral myelin protein 22)
- RNF170 (ring finger protein 170)
- MPZ (myelin protein zero)
- HCN1 (hyperpolarization activated cyclic nucleotide gated potassium channel 1)
- ATP7A (ATPase copper transporting alpha)
- ARCN1 (archain 1 coat protein complex I subunit delta)
- SCN8A (sodium voltage-gated channel alpha subunit 8)
- POLG (DNA polymerase gamma, catalytic subunit)
- FLVCR1 (FLVCR choline and heme transporter 1)

Gene list: Ataxia, Sensory
